# Rara

Organism: Mus musculus
Source: miEAA, NPInter mature

microRNAs (2):
- mmu-miR-466f
- mmu-miR-485-3p
